Organism: Homo sapiens
Source: Harmonizome dataset PFOCR Pathway Figure Associations 2024
Set type: pathway
Association: protein-pathway associations extracted from figures in published literature
Measurement: association by literature curation

Genes (7):
TAPBP B2M CANX TAP1 CD74 TAP2 CALR

Gene set: PMC10454457__F3
Constitutively expressed genes of class I and II major histocompatibility complex processes of endogenous and exogenous antigen processing pathways found in chicken thrombocytes (Pathway Figure Optical Character Recognition, )
Study: PMC10454457
Link: https://pfocr.wikipathways.org/figures/PMC10454457__F3.html
